# GO0042632 cholesterol homeostasis

Organism: Mus musculus
Source: miEAA, miRWalk GO mature

microRNAs (30):
- mmu-let-7b-5p
- mmu-miR-103-3p
- mmu-miR-106a-5p
- mmu-miR-107-3p
- mmu-miR-122-5p
- mmu-miR-124-3p
- mmu-miR-134-5p
- mmu-miR-136-5p
- mmu-miR-15a-5p
- mmu-miR-17-5p
- mmu-miR-195a-5p
- mmu-miR-199a-5p
- mmu-miR-19b-3p
- mmu-miR-20b-5p
- mmu-miR-223-3p
- mmu-miR-24-3p
- mmu-miR-26a-5p
- mmu-miR-297a-5p
- mmu-miR-301b-3p
- mmu-miR-33-5p
- mmu-miR-340-5p
- mmu-miR-34a-5p
- mmu-miR-362-5p
- mmu-miR-425-5p
- mmu-miR-449a-5p
- mmu-miR-758-3p
- mmu-miR-7b-5p
- mmu-miR-9-5p
- mmu-miR-92a-3p
- mmu-miR-93-5p
